Organism: Mus musculus
Source: miEAA, GO Annotations indirect mature

microRNAs (20):
mmu-miR-1187, mmu-miR-1198-5p, mmu-miR-297b-3p, mmu-miR-329-3p, mmu-miR-362-3p, mmu-miR-466a-3p, mmu-miR-466a-5p, mmu-miR-466d-3p, mmu-miR-466d-5p, mmu-miR-466e-3p, mmu-miR-466e-5p, mmu-miR-466i-3p, mmu-miR-466i-5p, mmu-miR-466k, mmu-miR-466l-5p, mmu-miR-466p-5p, mmu-miR-467f, mmu-miR-467g, mmu-miR-511-3p, mmu-miR-669f-3p

microRNA set: positive regulation of glucosylceramide catabolic process (GO:2000753)
